microRNA set: Laminin interactions
Species: Homo sapiens
Database: miEAA, miRPathDB Reactome mature

microRNAs (5):
- hsa-miR-124-3p
- hsa-miR-29a-3p
- hsa-miR-29b-3p
- hsa-miR-29c-3p
- hsa-miR-6744-5p
